Organism: Homo sapiens
Source: Harmonizome dataset HuBMAP ASCT+B Annotations
Set type: cell type
Association: gene-cell type associations from curated genetic association studies
Measurement: association by various assays and literature curation

Genes (11):
BEX1, CAMK2B, CDR2, CIB2, CLDN3, HES6, KIF19, MAP1B, NNAT, PTPRC, TUBA1A

Set: Thoracic thymus_CT1_neuro-medullary thymic epithelial cell
Link: http://purl.obolibrary.org/obo/CL_0009076
